keratinocyte proliferation
Homo sapiens, Harmonizome dataset GO Biological Process Annotations 2025

The multiplication or reproduction of keratinocytes, resulting in the expansion of a cell population. Keratinocytes are epidermal cells which synthesize keratin and undergo a characteristic change as they move upward from the basal layers of the epidermis to the cornified (horny) layer of the skin. (Gene Ontology, GO_0043616)

Link: http://amigo.geneontology.org/amigo/term/GO:0043616
Set type: biological process
Association: gene-biological process associations from curated gene annotations
Measurement: association by literature curation

Genes (7):
CDH13, EREG, FERMT1, KLK8, KRT2, SDR16C5, WNT16
